EEG with irregular generalized spike and wave complexes
Homo sapiens, Human Phenotype Ontology gene annotations

EEG shows spikes (<80 ms) and waves, which are recorded over the entire scalp and do not have a specific frequency.

Identifier: HP:0001326
Synonyms: EEG with irregular generalised spike and wave complexes
Parent terms: is a EEG with spike-wave complexes

Genes with this phenotype in their diseases (15):
- SAMD12 (sterile alpha motif domain containing 12): epilepsy, familial adult myoclonic, 1 (OMIM:601068)
- SRPX2 (sushi repeat containing protein X-linked 2): Self-limited epilepsy with centrotemporal spikes (ORPHA:1945, very rare)
- CPLX1 (complexin 1): Myoclonic epilepsy of infancy (ORPHA:86909, very frequent)
- TBC1D24 (TBC1 domain family member 24): Progressive myoclonic epilepsy with dystonia (ORPHA:352596, frequent); Myoclonic epilepsy of infancy (ORPHA:86909, very frequent)
- GRIN2A (glutamate ionotropic receptor NMDA type subunit 2A): Self-limited epilepsy with centrotemporal spikes (ORPHA:1945, very rare)
- GABRG2 (gamma-aminobutyric acid type A receptor subunit gamma2): Self-limited epilepsy with centrotemporal spikes (ORPHA:1945, very rare)
- CHD2 (chromodomain helicase DNA binding protein 2): Epilepsy with myoclonic-atonic seizures (ORPHA:1942, occasional)
- SYNGAP1 (synaptic Ras GTPase activating protein 1): Epilepsy with myoclonic-atonic seizures (ORPHA:1942, occasional)
- SCN1A (sodium voltage-gated channel alpha subunit 1): Epilepsy with myoclonic-atonic seizures (ORPHA:1942, occasional)
- SLC2A1 (solute carrier family 2 member 1): Epilepsy with myoclonic-atonic seizures (ORPHA:1942, occasional)
- SLC6A1 (solute carrier family 6 member 1): Epilepsy with myoclonic-atonic seizures (ORPHA:1942, occasional)
- AP2M1 (adaptor related protein complex 2 subunit mu 1): Epilepsy with myoclonic-atonic seizures (ORPHA:1942, occasional)
- NEXMIF (neurite extension and migration factor): Epilepsy with myoclonic-atonic seizures (ORPHA:1942, occasional)
- SCN8A (sodium voltage-gated channel alpha subunit 8): Myoclonic epilepsy of infancy (ORPHA:86909, very frequent)
- STARD7 (StAR related lipid transfer domain containing 7): epilepsy, familial adult myoclonic, 2 (OMIM:607876)
